Organism: Schizosaccharomyces pombe
Source: Gene Ontology annotations
Aspect: molecular function
Evidence codes: IPI physical interaction

Genes annotated directly (1):
- ufd1 (Hrd1 ubiquitin ligase complex subunit Ufd1): enables, IPI with pmt3 PMID:22730331

GO term: SUMO binding
Binding to the small ubiquitin-like protein SUMO.
Identifier: GO:0032183
Parent terms: is a ubiquitin-like protein binding
